Gene group: Sm trafficking genes (SM-T)
Species: Drosophila melanogaster
Database: FlyBase gene groups
Identifier: FBgg0000147

Members (5):
car, Rop, Slh, Vps33B, Vps45
